Gene set: splenocyte
Species: Homo sapiens
Database: Harmonizome dataset TISSUES Text-mining Tissue Protein Expression Evidence Scores
Description: A macrophage of the spleen. (BRENDA Tissue and Enzyme Source Ontology, BTO_0001598)
Set type: tissue
Association: protein-tissue associations from automated text-mining of biomedical literature
Measurement: association by text-mining

Genes (411):
CD4 IL2 IL4 FOXP3 THY1 IL10 TNF HLA-B TSPO CD86 CD79A NELFCD CD40 MOG ITGAM CTLA4 CD69 FASLG CD40LG CD80 PRF1 TBX21 TLR4 CSF2 TGFB1
CD19 TLR2 GATA3 CD276 TLR9 IL6 IL1B MBP RAG2 CD44 MYD88 IL17A CD5 STAT6 STAT4 IFNA1 ALB CD1D IL1A IL2RA GZMB IL18 ICAM1 RAG1 RDH11
CCL2 HSPD1 AK5 TLR7 TSHR TRAC TNFSF9 TRIAP1 RBP3 IL5 IL12RB1 PTPRC DSG3 INS TLR3 IDO1 CCL3 IFNG HLA-A SGPL1 H2AC20 H2AC18 H2AC19 IGHV3-30 ANXA5
CCL5 CD8A HSPA4 HLA-E TCHH STAT1 CD200 STAT3 CNTN5 CCR5 IL23A NFAT5 IFNAR2 LPAL2 LYZ IL3 TG CCR2 NOS2 ACKR1 GLB1 CD3E CCL13 LTA IL18BP
TNFRSF1A POMC FLT3 PALLD CXCR3 CCR7 LY75 TNFRSF18 ITFG2 IL21 SAG CDR1 CCL11 HMGA2 LCK CSN1S1 CD8B CXCL10 IL22 GAD2 OSTC AFF2 PRL IL12B NBPF10
CARD17P NIT1 CCL17 GZMA IL15 CD48 IRF1 BTLA PMEL CAPSL TP53 G6PC2 EXO5 CASP3 ITGA4 SERPINA5 TLR5 TNFSF4 B2M ITGAL RP9 TNFSF13B APOE TIPARP TFRC
PGM3 PLVAP SLFN13 CNR1 REL SLAMF9 TSLP KLRA1P CCL21 NFKBIA SOD2 CCR6 SELL PRSS3 METTL14 HMOX1 IFNGR1 LITAF CXCL9 MIF CD70 DEFB127 SKA3 HDAC11 UTY
WARS1 RELB GYPC VCAM1 IL17RA SHKBP1 TLR8 CCR1 VIL1 BAX SIGLEC10 LTF CAT ARG1 USF2 DHDH AOC3 KLRB1 TAPBP HLA-DRB1 AK7 TICAM2 CD72 CCR3 NAA50
CCL20 CIITA NOD2 HMGB1 NSFL1C JAK3 LILRA6 CORIN LAMP1 HSPA14 GP5 XRCC6 DNASE1L3 CCL19 TNFRSF6B FYN CD55 PDC AQR NONO MRAP RAE1 REV1 PDE4A TNFSF10
CDR2 CXCL2 AKT1 CCND1 IL7 PRNP KLF13 RCSD1 CD200R1 ZNF185 DEFB105B STEAP4 HLA-DPB1 CASP8 JUN LY96 DNTT GTPBP1 AHR CLEC2D PARP1 HSP90B1 IL7R IL19 SLFN5
SLC7A13 IL13 PPP3R1 ERVW-1 MPO SERP1 MCOLN2 ITGAE CCL22 CTSO PAX5 C3AR1 MBD2 FAU PDE7A CDSN ACTB CNR2 MMP9 PTPN11 MTCH2 NDUFA5 RCOR2 HDAC7 PDCD1
XBP1 NKAIN2 TNFSF18 ACTG1 SLC6A7 PTGS2 HDLBP HYAL3 VSTM1 RCN1 ZC3H12A TXN UNC93B1 CHRDL2 SPHAR CXCL1 IRF3 RAPGEF6 CRIP1 LEP HYI FN1 MRC1 NBPF8 MAN2C1
MADCAM1 ERBB2 ACP3 ATP2C1 PTPRD PTPN12 JAK2 IRF4 CCL7 NT5C FER TUSC2 ADGRE5 TLR1 GPX1 UNC50 ARRB2 IL1RN LDLR GPI NR3C1 PRTN3 UBR1 PCNA CD27
CTSC SOCS1 BATF OR10A4 MAP3K8 DPP4 FCRLB BCR FUT2 HRH4 CENPV ICOS ANP32B SLC5A8 PPARG GP2 CCL4L2 LEPR CCL4 NGF IPO4 FOS STAT5A SPG7 CCL4L1
RNASEH2A CD5L CLEC6A HTRA1 C3 CRH TAC1 GPX5 HDC CD22 NKTR CTR9 GPX4 PPARA PAK5 EDA RBPJ GYPA IMPDH1 ADORA3 XYLT1 NXPH1 GPR4 GPR68 DSG1
DPP9 DHPS RRN3 CXCL12 PASD1 ITGB2 IZUMO1R PDCL ITGA2 SOCS5 IGHV4-39 SH2D1A APCDD1 HRAS S1PR1 CORT GLS HDAC9 PTPRCAP ART1 APEX2 CCL8 FCGR2B AFP CTSS
GSTA3 LTB4R2 ICOSLG TPO SCN10A ALPG GSTA4 ADA GSTA2 NFU1 IGLV7-43
